Organism: Aspergillus nidulans FGSC A4
Source: Gene Ontology annotations
Aspect: molecular function
Evidence codes: IBA biological aspect of ancestor; IDA direct assay; IEA electronic annotation; IGI genetic interaction

Genes annotated directly (1):
- ANIA_06866: enables, IDA PMID:10428795; IGI with UniProtKB:P32178 PMID:10428795; IBA; IEA

GO term: chorismate mutase activity
Catalysis of the reaction: chorismate = prephenate.
Identifier: GO:0004106
Parent terms: is a intramolecular transferase activity
